Organism: Homo sapiens
Source: Harmonizome dataset DrugBank Drug Targets
Set type: drug
Association: protein-drug associations by manual literature curation
Measurement: association by literature curation

Genes (23):
GABRA1, GABRG1, GABRE, GABRB3, SLC6A11, GABRA3, SLC6A1, GABRA4, GABRD, GABRB1, GABRB2, GABRA2, CYP2B6, GABRG2, GABRA5, ABCB1, CYP2C19, GABRG3, GABRQ, GABRA6, CYP2C18, CYP3A4, GABRP

Gene set: Clobazam
Link: http://www.drugbank.ca/drugs/DB00349
